# 3-hydroxypropionyl-CoA dehydratase activity

Organism: Gallus gallus
Source: Gene Ontology annotations
Aspect: molecular function
Evidence codes: IEA electronic annotation

Catalysis of the reaction: 3-hydroxypropionyl-CoA = acryloyl-CoA + H2O.

Genes annotated directly (1):
- ECHS1 (enoyl-CoA hydratase, short chain 1): enables, IEA

Identifier: GO:0043956
Synonyms: 3-hydroxy propionyl-CoA dehydratase activity
Parent terms: is a enoyl-CoA hydratase activity
